Signature: Leukemia_Messina10_53genes
Species: Homo sapiens
Database: GeneSigDB
Description: Table 3. PK Genes Distinctive of Each ALL Subgroup PK indicates protein kinase; STK  serine threonine kinase; RTK  receptor with tyrosine kinase activity; TK  tyrosine kinase; SFK  Src family kinase; TCR  T-cell receptor; MAPK  mitogen-activated protein kinase; ATP  adenosine triphosphate. P values <E 10 are reported as 0.
Tissue: Leukemia
Study organism: Human
Platform: affy_U133Plus2
Source paper: PMID 20564080, Table31

Genes (50):
LTK, FGFR1, MYLK, ILK, JAK3, SRPK2, CDK19, STK38, PDIK1L, MAPKAPK2, AC068353.1, BMP2K, ABL1, MERTK, PRKCQ, CAMK4, STK39, CRIM1, BLK, CILK1, STK17A, CAMKK1, TNK2, RYK, CDK14,
MAPK8, EPHB6, FLT3, TNIK, PRKD3, CSNK1G1, PRKCZ, GRK3, CIT, AC013461.1, CDK18, PBK, PRKCE, MAPK6, TRIO, LCK, PALLD, CHEK1, MAP3K5, ITK, ZAP70, CDC7, GSK3B, FYN, MAP3K13
